# very long-chain fatty acid catabolic process

Organism: Homo sapiens
Source: Harmonizome dataset GO Biological Process Annotations 2023
Set type: biological process
Association: gene-biological process associations from curated gene annotations
Measurement: association by literature curation

The chemical reactions and pathways resulting in the breakdown of a fatty acid which has a chain length greater than C22. (Gene Ontology, GO_0042760)

Genes (7):
- ABCD1 (ATP binding cassette subfamily D member 1)
- ABCD2 (ATP binding cassette subfamily D member 2)
- ABCD3 (ATP binding cassette subfamily D member 3)
- ABCD4 (ATP binding cassette subfamily D member 4)
- ACOX1 (acyl-CoA oxidase 1)
- SLC27A2 (solute carrier family 27 member 2)
- SLC27A4 (solute carrier family 27 member 4)

Link: http://amigo.geneontology.org/amigo/term/GO_0042760
